# PAPS tetraanion

Organism: Homo sapiens
Source: DSigDB
Evidence: text mining of abstracts

Genes named with it (5):
- ATP8A2 (ATPase phospholipid transporting 8A2): PMID 23322773, 24584934, 20946949, 22805094, 21912874, 23085732
- SLC35B2 (solute carrier family 35 member B2): PMID 23411694, 20978009, 20978009, 23238079, 23238079, 23085732
- SULT1A3 (sulfotransferase family 1A member 3): PMID 23008099, 20566371, 20566371, 21111704, 24188364, 24743514
- SULT2A1 (sulfotransferase family 2A member 1): PMID 24188364, 24129576, 23256751, 20146816, 23674610
- TRIP10 (thyroid hormone receptor interactor 10): PMID 20566371, 24468743, 20417180, 20417180, 22593037, 24188364
